Organism: Homo sapiens
Source: Harmonizome dataset DisGeNET Gene-Disease Associations
Set type: disease
Association: gene-disease associations curated from genetic association studies
Measurement: genetic association by data aggregation from genome-wide association and other genetic association studies

Genes (7):
- OGG1 (8-oxoguanine DNA glycosylase)
- KIT (KIT proto-oncogene, receptor tyrosine kinase)
- CCND1 (cyclin D1)
- BAP1 (BRCA1 associated deubiquitinase 1)
- SF3B1 (splicing factor 3b subunit 1)
- RREB1 (ras responsive element binding protein 1)
- GNA11 (G protein subunit alpha 11)

Set: Malignant Blue Nevus Of Skin
Link: https://www.disgenet.org/browser/0/1/0/C0334447
